Kinase: EphA3 (EPH receptor A3)
Organism: Homo sapiens
Source: KEA3, NetworKIN library
Content: substrates predicted by NetworKIN

Predicted substrates (62):
EPHB4, EPHB6, BCAR1, EPHA2, CRKL, FGR, PTPN1, IGF1R, EPHA7, EPHB1, EPHA8, GRB2, EPHA5, RUFY1, TIAM1, SALL1, RASA1, YES1, BLK, CD247, NGEF, STAT3, IRS1, BCR, ANTXR1,
CEBPZ, CDK5, CBLB, EML4, DOK3, CTNND1, ADGRL3, LYN, SRC, VAV2, F11R, CBL, EFNB2, EPHB3, TP73, ZAP70, LCK, EGFR, EFNB1, EPHA3, FYN, NEDD9, CRK, EPHA4, IRS2,
RAB4A, ARNT, NCK1, EPHA1, PDGFRA, VAV3, FRS2, FOXG1, EPHA6, PIK3R1, PTK2B, LRP1B
